oocyte maturation defect 4
Homo sapiens, GenCC gene-disease validity submissions

Identifier: MONDO:0021575

Genes (1):
- PATL2 (PAT1 homolog 2): strong (autosomal recessive, Labcorp Genetics (formerly Invitae)) PMID:28965849; strong (autosomal recessive, PanelApp Australia) PMID:28965844 PMID:28965849
